Organism: Homo sapiens
Source: Enrichr library Rummagene transcription factors
Set type: gene sets mined from supplementary tables of open-access papers
Resource: https://rummagene.com/

Genes (116):
AR, ASCL1, ATF2, BARHL2, BATF, CARF, CBX2, CBX4, CBX8, CEBPA, CHD1, CHD4, CHD7, CREB1, CREBBP, CTBP1, CTCF, CXXC1, DNMT1, DPF1, E2F4, E2F6, EBF1, EED, EGR1,
EHMT2, ELK4, EP300, EZH2, FOXA1, FOXG1, FOXK2, GATA2, GATA4, GATAD2A, GATAD2B, GTF2B, GTF2F1, HDAC1, HDAC2, HDAC3, HDAC6, HES1, HMG20B, HNF4A, ISL1, JUN, JUND, KDM1A, KDM5A,
KDM5B, MBD3, MECOM, MECP2, MTA1, MTA2, MTA3, NANOG, NANOGP1, NANOGP8, NCOR1, NCOR2, NEUROD1, NFATC1, NFATC2, NFYB, NOTCH1, NR1H3, NR2E1, NR3C1, ONECUT1, PAX4, PAX6, PHF21A, PIN1,
PML, POU5F1, POU5F1B, POU6F1, POU6F2, PPARG, PTBP1, RAD21, RCOR1, RCOR2, REST, RNF2, SALL4, SETDB1, SIN3A, SIN3B, SIX5, SMARCA4, SMARCB1, SMARCC1, SMARCC2, SMARCE1, SNAI1, SNAI2, SOX11,
SOX2, SOX4, SOX9, SP1, SP3, STAT1, SUZ12, TAF1, TAF1L, TBP, TERF2, TP53, USF1, USF2, USP7, ZNF395

Gene list: PMC7162552-pcbi.1007800.s006.txt--REST Interactors REST
Study: PMC7162552
